Organism: Rattus norvegicus
Source: Rat Genome Database disease ontology annotations
Evidence codes: ISO sequence orthology

Genes annotated directly (1):
- Ttc21b (tetratricopeptide repeat domain 21B): ISO from OMIM; ISO from ClinVar PMID:16199547

Disease: asphyxiating thoracic dystrophy 4
An asphyxiating thoracic dystrophy has material basis in compound heterozygous mutation in the TTC21B gene on chromosome 2q24.
Identifier: DOID:0110088
Synonyms: ATD4; short-rib thoracic dysplasia 4 with or without polydactyly; SHORT-RIB THORACIC DYSPLASIA 4 WITH POLYDACTYLY; SRTD4
Parent terms: is a asphyxiating thoracic dystrophy; is a autosomal recessive disease; is a respiratory failure
